Set: diadenosine
Species: Homo sapiens
Database: Harmonizome dataset GeneRIF Biological Term Annotations
Set type: biological term
Association: gene-biological term associations from literature-supported statements describing functions of genes
Measurement: association by literature curation

Genes (7):
FHIT, HINT1, NUDT10, NUDT11, NUDT2, NUDT21, UBE2I
